positive regulation of receptor-mediated endocytosis
Homo sapiens, Harmonizome dataset GO Biological Process Annotations 2015

Any process that activates or increases the frequency, rate or extent of receptor mediated endocytosis, the uptake of external materials by cells, utilizing receptors to ensure specificity of transport. (Gene Ontology, GO_0048260)

Link: http://amigo.geneontology.org/amigo/term/GO:0048260
Set type: biological process

Genes (37):
- DRD2 (dopamine receptor D2)
- VTN (vitronectin)
- LDLRAP1 (low density lipoprotein receptor adaptor protein 1)
- APOA5 (apolipoprotein A5)
- CD63 (CD63 molecule)
- SFRP4 (secreted frizzled related protein 4)
- CBL (Cbl proto-oncogene)
- MAGI2 (membrane associated guanylate kinase, WW and PDZ domain containing 2)
- BICD1 (BICD cargo adaptor 1)
- PICK1 (protein interacting with PRKCA 1)
- WNT3A (Wnt family member 3A)
- HNRNPK (heterogeneous nuclear ribonucleoprotein K)
- TBC1D5 (TBC1 domain family member 5)
- WASL (WASP like actin nucleation promoting factor)
- RAB21 (RAB21, member RAS oncogene family)
- SELE (selectin E)
- ATAD1 (ATPase family AAA domain containing 1)
- ANGPT1 (angiopoietin 1)
- NEDD4L (NEDD4 like E3 ubiquitin protein ligase)
- PPT1 (palmitoyl-protein thioesterase 1)
- PCSK9 (proprotein convertase subtilisin/kexin type 9)
- CCL19 (C-C motif chemokine ligand 19)
- SERPINE1 (serpin family E member 1)
- CAV3 (caveolin 3)
- HIP1 (huntingtin interacting protein 1)
- SYNJ2BP (synaptojanin 2 binding protein)
- DAB2 (DAB adaptor protein 2)
- AHI1 (Abelson helper integration site 1)
- ARRB1 (arrestin beta 1)
- SGIP1 (SH3GL interacting endocytic adaptor 1)
- CCL21 (C-C motif chemokine ligand 21)
- GH1 (growth hormone 1)
- GREM1 (gremlin 1, DAN family BMP antagonist)
- SCYL2 (SCY1 like pseudokinase 2)
- ARRB2 (arrestin beta 2)
- VEGFA (vascular endothelial growth factor A)
- NTF3 (neurotrophin 3)
